Organism: Homo sapiens
Source: miEAA, GO Annotations indirect mature

microRNAs (47):
hsa-miR-103a-3p, hsa-miR-106a-5p, hsa-miR-107, hsa-miR-10a-5p, hsa-miR-10b-5p, hsa-miR-1179, hsa-miR-122-5p, hsa-miR-1255a, hsa-miR-1255b-5p, hsa-miR-148a-3p, hsa-miR-15a-5p, hsa-miR-15b-5p, hsa-miR-16-5p, hsa-miR-183-5p, hsa-miR-195-5p, hsa-miR-24-3p, hsa-miR-335-5p, hsa-miR-34a-5p, hsa-miR-365a-3p, hsa-miR-365b-3p, hsa-miR-3907, hsa-miR-424-5p, hsa-miR-4310, hsa-miR-4524a-5p, hsa-miR-4524b-5p,
hsa-miR-4641, hsa-miR-4654, hsa-miR-4769-5p, hsa-miR-490-5p, hsa-miR-497-5p, hsa-miR-500a-5p, hsa-miR-503-5p, hsa-miR-504-3p, hsa-miR-5187-5p, hsa-miR-539-5p, hsa-miR-562, hsa-miR-606, hsa-miR-646, hsa-miR-6514-5p, hsa-miR-6728-5p, hsa-miR-6821-5p, hsa-miR-6838-5p, hsa-miR-6847-3p, hsa-miR-6853-5p, hsa-miR-7157-5p, hsa-miR-892c-5p, hsa-miR-98-5p

microRNA set: galactose transmembrane transport (GO:0015757)
